Set: PMC7068695-Supplementary Data2.xls-cancer Vs Inflammation down-Unnamed 18
Species: Homo sapiens
Database: Enrichr library Rummagene signatures
Study: PMC7068695
Set type: gene sets mined from supplementary tables of open-access papers
Resource: https://rummagene.com/

Labelled down (164):
CDK14, SORL1, PPP1R16A, ITPKB, FCRL3, DES, PTPRB, TMLHE, TCL1A, EML4, RNF144A, BLK, GRIA4, GRAP, KIF2C, ITGB2, APOBEC3D, DGAT2, LIMD2, SRRM3, RNF43, AQP2, BLNK, AGBL1, PLD2,
BANP, LCT, NR1H2, PI4K2B, RORA, OGG1, TTC28, GREM1, CDKL1, SCN8A, KCTD1, CBFA2T3, CHRM3, PTGER3, TIAM2, SH3PXD2A, STEAP1B, NDUFB6, DEXI, CASTOR3P, TOX, KCNQ5, ARHGEF5, RAI1, ZBTB46,
PPP1R14B, MTCL1, HMGA2, PARP11, PGM5, SASH3, PDXDC1, TAGLN, APOBEC3G, OR2A1, NDUFS7, IL6, SYT9, GSTM5, SUPT4H1, LY86, SIDT2, NECTIN3, CNR2, MYH2, FRMD6, NPPA, PARG, NCKAP5, LMTK1,
MYH1, ASB13, DAGLA, LMOD1, APOBEC3F, MUC21, CYFIP2, CDH3, OR2A42, UPK3B, ATP13A3, MTMR3, POU5F1, APOBEC3B, MYO5C, PDXDC2P, SLC15A4, LRRD1, KLC2, MAPKBP1, KIAA1549L, LINGO1, VAV3, FBLN2, MYH8,
NR2F2, TRIM7, KLHL1, CAMK1, POU2F2, GPT, ST18, ZBTB37, TXLNB, SYT1, EIF4B, SPOCD1, UTY, UBTF, POU5F1B, SYT15, BCL7A, TIPARP, CYP51A1, BLMH, APOBEC3H, SKOR1, OLFML1, FCRL5, GNB5,
SEMA3B, GRAPL, BDNF, GAD1, PAX5, NTM, AQP4, RASGRF2, CACNA1G, FGF13, WDFY4, ACTN1, ADAMTS9, PTPRM, CASTOR2, SYT15B, GSTM1, NEURL1, BAIAP2, DENND6B, SLC6A13, GAS6, COLEC12, NR4A1, DNAH3,
TOPORS, LIPA, STXBP5, PHF20, CHST9, RASAL2, STEAP1, CDK8, MAGI2, MTO1, MSRB3, MYH4, AQP5, CFAP44
